# sensitive to inositol starvation

Organism: Schizosaccharomyces pombe
Source: PomBase single-locus phenotype annotations

A cell phenotype observed in the vegetative growth phase of the life cycle in which cells show increased sensitivity to inositol starvation.

Genes whose perturbation gives this phenotype (1):
- cnx1 (calnexin Cnx1): cnx1delta488-560 (partial_amino_acid_deletion, Not assayed or wild type, cell growth assay) PMID:19606215

Identifier: FYPO:0005282
Synonyms: decreased growth during cellular response to inositol starvation; decreased vegetative cell population growth during cellular response to inositol starvation; hypersensitive to inositol starvation; sensitive to inositol depletion; sensitive to inositol deprivation; sensitive to inositol starvation during vegetative growth
Parent terms: is a sensitive to stress during vegetative growth
